Transcription factor: ZBTB37 (zinc finger and BTB domain containing 37)
Species: Homo sapiens
Database: ChEA3 tissue library, adipose
Content: genes co-expressed with the factor in samples of this tissue

Co-expressed genes (300):
HELZ, HERC1, ATF7IP, BLTP1, ZNF471, DDHD1, CHD9, KMT2C, UTRN, CRYBG3, SHPRH, VPS13C, SMAD2, USF3, TIGD1, ADAM32, BRWD1, PHC3, B4GALNT2, ERVW-1, ASH1L, ZNF292, MYCBP2, KIF1B, SMG1,
BAZ2B, CCDC169, ZNF264, LHFPL5, ZEB2, VPS13D, FBXO15, DMD, MPV17L, LNPEP, FCRL5, RBMS3, ATAD2B, ALMS1, RP11-15J10.8, USP34, ZNF429, LYST, LPP, ADGB, RP11-386I23.1, KANSL1L, CAPS2, MDM4, CFAP69,
DDX3P1, PHF3, KIAA0825, PCDH9, AKAP9, SYNE2, NOTCH2NLA, ZNF91, RP11-9J18.1, INO80D, CCSER1, TRAPPC3L, CPLANE1, BDP1, ZNF808, TULP4, ZNF708, CLASP2, RP11-536C10.3, CEP350, AGO3, APOL6, HOOK3, RP11-454F8.2, SCAF11,
RP11-749H20.3, SZT2, SLFN12L, RIF1, XRN1, FRYL, KDM5A, DMXL1, PGBD2, ARID1B, ESR2, POTEC, UBR5, MKLN1, SERPINA10, MKRN5P, MAK, NRDE2, CTD-2554C21.2, UBR3, ZNF280D, TPH2, TET2, SLC22A25, ZNF493,
PCM1, IGFL4, RP11-646I6.3, NFX1, ELK4, CHP2, FMO5, SMG1P3, EPPIN, ZNF236, CFLAR, APLF, LRIG2, ASB4, SNRPGP4, TEX35, SPG11, AP000769.1, SPATA6L, GALR1, SCAI, ABCA6, CCDC30, CYP46A1, FGD4,
BRAF, VPS13A, SETX, TECRL, NFIA, HIPK3, SHOC1, RP11-124L9.2, SYNE3, HECTD4, RREB1, DDX6, TUT4, PLEKHA5, NF1, PCNX1, AKR1B15, ZNF782, ZBED6, WDFY3, BIRC6, MCM9, SPTBN1, DIAPH2, UBR2,
PSG3, NBEAL1, PLEKHM3, PRDM5, ZNF141, NR3C2, SPATA31G1, CDR1, MED13, AL354822.1, ZNF780A, FGF13, AHNAK, ACSM2A, ZNF621, EYS, PCBD2, CH17-472G23.4, USP9X, EFCAB13, ZNF814, DENND4C, ZNF347, STK3, ZNF407,
BRD10, RELL1, UBN2, ZBTB10, NFAT5, TLN2, MBD5, CCDC7, RABGAP1L, XRCC2, CSMD3, SOX5, DICER1, PCDHB13, ANKRD36B, ALPK1, C6orf163, CCDC171, TAS2R13, BMP2KL, NPIPB4, RP11-453N18.1, ZNF562, POTEI, RP11-203I2.2,
PTPRS, RP11-1264N5.1, RP11-484L7.2, EFCAB6, CSPG4P12, NFIB, CFL1P1, ANO2, EFCAB5, LOC100421166, TTC34, GCSAML, CEACAMP5, AAK1, UGT1A1, ZNF451, MACF1, CEACAM1, NBPF19, KCNV1, KMT2A, PSG8, KALRN, AVL9, TCAF2,
FBXL2, ZNF611, EGFEM1P, SCAPER, RDH16, RNF213, CLOCK, BX004987.1, RALGAPA1, RPS27P16, FBXL20, RP1-76C18.1, ZNF106, EFHC1, ZFYVE26, CTD-2540L5.9, MYLK3, OPRM1, ALG11, CLN5, ZNF442, GOLGB1, POU2F1, SIK2, CARINH,
ATRX, TSPAN19, SRD5A1, USP24, ACSBG1, RC3H1, SERBP1P6, TAF8, RALGAPA2, CEACAMP10, AKAP11, ZNF480, ADAM20, N4BP2L2, SMG1P5, CHD6, TSEN2, DGKH, INO80C, ZNF233, VPS13B, CYP2R1, ARGFXP2, AC005477.1, AC004076.7,
PPP1R12B, IQCF3, PZP, INSR, ARHGAP5, GAPVD1, WNK1, CNTRL, EBF1, GPR155, RP11-288K12.1, NOPCHAP1, GAB1, ATP9A, CTCFL, ERCC6L2, MAML2, FBXL4, RP11-274B21.1, MLH3, SCART1, KANSL1, SP1, VCPIP1, ACSM2B
